Organism: Rattus norvegicus
Source: Alliance of Genome Resources disease annotations
Evidence codes: IEA electronic annotation

Associated genes (2):
- Slc52a2 (solute carrier family 52 member 2): implicated via orthology, IEA based on Rift (Dme)
- Slc52a3 (solute carrier family 52 member 3): implicated via orthology, IEA based on Rift (Dme)

Disease: Brown-Vialetto-Van Laere syndrome
A syndrome that is characterized by sensorineural hearing loss and a variety of cranial nerve palsies, usually involving the motor components of the seventh and ninth to twelfth cranial nerves.
Identifier: DOID:0050694
Synonyms: pontobulbar palsy and neurosensory deafness; pontobulbar palsy with deafness; progressive bulbar palsy with sensorineural deafness
Parent terms: is a sensorineural hearing loss; is a syndrome; is a progressive bulbar palsy
Child terms with annotated genes: Brown-Vialetto-Van Laere syndrome 1 (1); Brown-Vialetto-Van Laere syndrome 2 (1)
